# lateral element (GO:0000800)

Organism: Caenorhabditis elegans
Source: WormEnrichr library GO Cellular Component AutoRIF Predicted zscore
Set type: genes predicted for the term from their co-expression with genes already linked to it

Genes (200):
agr-1 alg-1 apl-1 asd-2 ast-1 atf-2 atf-6 atgp-1 attf-4 B0198.3 B0250.12 bam-2 bath-38 bed-2 bkip-1 C02B10.3 C05A9.2 C05E11.3 C08F1.11 C11H1.7 C16H3.3 C17G1.5 C17H11.6 C29H12.6 C44H9.7
C45B11.6 C48B4.3 C56G2.4 ceh-20 ceh-22 ceh-30 ceh-31 ceh-34 ceh-37 ceh-6 cest-17 che-2 cki-1 clc-7 cpg-24 cpna-5 cst-1 cutl-29 cwn-1 daf-19 ddr-2 dep-1 dlg-1 dma-1 dsh-1
dyf-7 ebax-1 efn-2 egl-30 elt-3 elt-6 eri-12 F07A5.4 F10G8.8 F11D5.1 F13E9.11 F14B4.1 F20C5.6 F26F12.3 F33G12.6 F35D2.3 F38B6.6 F47G4.4 F52G3.1 F53B3.5 F54E4.3 F57A8.1 F57G12.1 F59B2.8 F59C12.3
faxc-1 fbxb-101 fkb-7 flcn-1 frm-2 ftt-2 gid-2 gldi-4 gogo-1 grdn-1 ham-2 hbl-1 hlb-1 hpk-1 ifa-3 igcm-3 inx-12 inx-5 jmjd-3.1 K01A2.3 K01A2.4 K01A2.5 K09F5.6 kal-1 ldb-1
lim-4 lim-7 lin-11 lin-17 lin-39 lntl-1 lrch-1 lron-11 M03D4.4 mab-21 madd-2 magu-2 mec-8 mig-10 mig-15 miz-1 mps-2 ncam-1 ncx-3 nhr-43 nhr-44 nlr-1 nsy-1 nsy-4 osg-1
osm-12 pat-9 pcbd-1 pha-4 plr-1 plx-2 pmk-3 prkl-1 pros-1 ptp-1 ptp-3 ptrn-1 pxd-1 R03E9.2 R03H10.2 R05G6.10 R148.5 rabr-1 rgs-1 rig-1 rig-5 rsf-1 scd-1 sdn-1 sdpn-1
set-19 set-20 sfrp-1 smp-1 somi-1 spc-1 sup-12 sup-37 syd-2 syd-9 syg-1 syg-2 sym-2 T02E9.5 T19C3.4 T19C4.1 tag-196 tbx-2 tlp-1 tmem-184 toca-1 tsp-16 tsp-17 ttbk-7 ttx-1
ttyh-1 twf-2 ugt-50 unc-115 unc-3 unc-30 unc-5 unc-6 unc-86 vab-3 W03G11.4 W04A8.4 W06H8.6 wrt-10 Y110A2AL.4 Y116A8C.3 Y22D7AL.6 Y45F10A.7 Y55D5A.1 Y64G10A.7 zag-1 zig-10 zig-8 ZK287.1 ZK512.1
